Organism: Xenopus laevis
Source: Gene Ontology annotations
Aspect: molecular function
Evidence codes: IEA electronic annotation

Genes annotated directly (3):
- cds1.L (CDP-diacylglycerol synthase 1 L homeolog): enables, IEA
- cds2.L (CDP-diacylglycerol synthase 2 L homeolog): enables, IEA
- cds2.S (CDP-diacylglycerol synthase 2 S homeolog): enables, IEA

GO term: phosphatidate cytidylyltransferase activity
Catalysis of the reaction: CTP + phosphatidate = diphosphate + CDP-diacylglycerol.
Identifier: GO:0004605
Synonyms: CDP-diacylglycerol synthase activity; CDP-diglyceride diphosphorylase activity; CDP-diglyceride pyrophosphorylase activity; CDP-diglyceride synthase activity
Parent terms: is a cytidylyltransferase activity
